Organism: Arabidopsis thaliana
Source: Gene Ontology annotations
Aspect: cellular component
Evidence codes: IBA biological aspect of ancestor; IDA direct assay; TAS traceable author statement

Genes annotated directly (3):
- PSRP4 (plastid-specific ribosomal protein 4): is active in, IBA
- RPL4 (ribosomal protein L4): is active in, IBA | located in, IDA PMID:9461586
- rps19: located in, TAS PMID:8590463

Further genes annotated to more specific terms (9):
- RPL12-A (ribosomal protein L12-A)
- RPL15 (ribosomal protein L15)
- RPL9 (ribosomal protein L9)
- RPS17 (ribosomal protein S17)
- EMB3129 (GTP-binding family protein)
- RPL12-C (ribosomal protein L12-C)
- emb2726 (elongation factor Ts family protein)
- RPS9 (ribosomal protein S9)
- RPL12-B (ribosomal protein L12-B)

GO term: plastid ribosome
A ribosome contained within a plastid.
Identifier: GO:0009547
Parent terms: is a organellar ribosome; part of plastid stroma
Child terms with annotated genes: plastid large ribosomal subunit (6); plastid small ribosomal subunit (2); chloroplast ribosome (2)
